GO term: methylthioribulose 1-phosphate dehydratase activity
Species: Xenopus tropicalis
Database: Gene Ontology annotations
Description: Catalysis of the reaction: S-methyl-5-thio-D-ribulose 1-phosphate = 5-(methylthio)-2,3-dioxopentyl phosphate + H2O.
Identifier: GO:0046570
Synonyms: 5-methylthioribulose-1-phosphate 4-dehydratase activity; methylthioribulose-1-phosphate dehydratase activity; S-methyl-5-thio-D-ribulose-1-phosphate hydro-lyase activity; S-methyl-5-thio-D-ribulose-1-phosphate hydro-lyase[5-(methylthio)-2,3-dioxopentyl-phosphate-forming]
Parent terms: is a hydro-lyase activity
Aspect: molecular function
Evidence codes: IBA biological aspect of ancestor; IEA electronic annotation; ISS sequence or structural similarity

Genes annotated directly (1):
- apip (APAF1 interacting protein): enables, IEA; ISS; IBA
